Organism: Caenorhabditis elegans
Source: Gene Ontology annotations
Aspect: biological process
Evidence codes: ISS sequence or structural similarity

Genes annotated directly (1):
- miro-1 (Mitochondrial Rho GTPase 1): involved in, ISS

Further genes annotated to more specific terms (191):
aat-6, abtm-1, abts-1, aco-1, aqp-10, aqp-11, aqp-9, atp-1, bet-1, C30H6.8, C32D5.8, C35B1.5, catp-1, catp-2, catp-3, catp-4, catp-5, catp-6, catp-7, catp-8, ccdc-47, cdf-1, ced-3, ced-4, cisd-1,
cln-3.1, cln-3.2, clp-1, crt-1, cyk-3, D2092.4, dnj-27, dpy-11, dyb-1, dyc-1, dys-1, eat-6, egl-15, emre-1, erp-44.1, erp-44.3, F02E9.1, F17B5.1, F22B5.10, F29B9.5, F35G2.1, F47B7.2, fat-7, frh-1, ftn-1,
ftn-2, glrx-3, gpdh-2, gphr-1, gphr-2, gpx-5, gpx-6, gpx-7, gsr-1, hif-1, hizr-1, hxk-1, hxk-2, hxk-3, iscu-1, K09A9.6, kri-1, laat-1, M02D8.3, mca-1, mca-2, mca-3, mcu-1, micu-1, micu-3,
ncx-10, ncx-2, ncx-3, ncx-4, ncx-5, ncx-6, ncx-7, ncx-8, ncx-9, nhx-1, nhx-2, nhx-3, nhx-5, nhx-6, nhx-9, nkb-1, nkb-2, nkb-3, nrfl-1, nxnr-1, ooc-3, pat-2, pat-3, pat-4, pat-6,
pbo-4, pck-1, pck-2, pck-3, pdfr-1, pdi-3, pdzd-8, pept-1, pmr-1, png-1, pqm-1, prdx-2, prdx-3, prdx-6, R05H5.3, rab-14, ril-2, sca-1, sco-1, selt-1.1, selt-1.2, slc-30A5, slc-30A9, smf-1, smf-2,
smf-3, smo-1, snpn-1, spe-41, spe-5, stim-1, stn-1, sur-7, T05F1.11, T07A9.12, T10H10.2, T12D8.10, T20D4.7, T28A11.13, tag-65, tpi-1, trp-1, trp-2, trx-1, trx-2, trx-3, trx-4, trx-5, trxr-1, trxr-2,
txdc-12.1, txl-1, unc-112, unc-32, unc-52, unc-68, unc-70, unc-97, vha-1, vha-10, vha-12, vha-13, vha-14, vha-15, vha-16, vha-18, vha-19, vha-2, vha-20, vha-5, vha-6, vha-7, vha-9, W01A8.8, W01B11.6,
W07E11.1, wnk-1, Y39A1A.22, Y41E3.8, Y49E10.4, Y54F10AL.1, Y55F3AR.2, Y73B6BL.12, Y92H12A.5, zipt-13, zipt-15, zipt-16, zipt-17, zipt-7.1, zipt-7.2, ZK973.11

GO term: cellular homeostasis
Any process involved in the maintenance of an internal steady state at the level of the cell.
Identifier: GO:0019725
Parent terms: is a homeostatic process
Child terms with annotated genes: cell volume homeostasis (6); intracellular accumulation of glycerol (1); cell redox homeostasis (45); muscle cell cellular homeostasis (19); intracellular chemical homeostasis (124); neuron cellular homeostasis (1)
